Allergic Asthma
Homo sapiens, Harmonizome dataset DisGeNET Gene-Disease Associations

An asthma that is characterized by symptoms that are triggered by an allergic reaction caused by inhaled allergens such as dust mite allergen, pet dander, pollen and mold. Allergic asthma is airway obstruction and inflammation that is partially reversible with medication. The disease has_symptom coughing, has_symptom wheezing, has_symptom shortness of breath or has_symptom rapid breathing, and has_symptom chest tightness. (Human Disease Ontology, DOID_9415)

Link: https://www.disgenet.org/browser/0/1/0/C0155877
Set type: disease
Association: gene-disease associations curated from genetic association studies
Measurement: genetic association by data aggregation from genome-wide association and other genetic association studies

Genes (355):
ACAA1, ADA, ADAM33, ADORA2A, ADRB2, AGER, AGXT, AHR, AHSA1, AICDA, AIMP2, AKT1, ALCAM, ALOX5, AOAH, APOE, AREG, ARG1, ARG2, ARHGEF2, ARHGEF28, ARHGEF5, ARMH1, ATP5F1A, BATF,
BCL11B, BCL2, BCL6, BDKRB2, BDNF, BMAL1, C3, C5, C5AR1, CALCA, CAMK2N2, CAMP, CBLL2, CCL11, CCL17, CCL18, CCL2, CCL25, CCL5, CCL7, CCR1, CCR2, CCR3, CCR4, CCR5,
CCR7, CCR8, CCR9, CD14, CD27, CD276, CD28, CD34, CD4, CD86, CDHR3, CEL, CETN1, CFTR, CHI3L1, CHIA, CHIT1, CHML, CHRM2, CMA1, CPLANE1, CREB1, CRK, CRLF2, CSF1R,
CSF2, CSF2RA, CTH, CTLA4, CTNNBL1, CXCL13, CXCL8, CYBA, CYSLTR2, DAD1, DCLK3, DDIT3, DDO, DECR1, DLL1, DOCK8, DPP4, DUOX1, EBNA1BP2, EDIL3, EDN1, EDNRB, EGLN2, EGLN3, ELN,
ELP1, ENO2, ENTPD1, EPX, EZR, F2RL1, FABP4, FCAR, FLG, FOXP3, FYN, GAB1, GATA3, GNAO1, GRAP2, GSDMB, GSTK1, GSTM1, GSTP1, GSTT1, HAS2, HAVCR1, HAVCR2, HDAC9, HIF1A,
HLA-B, HLA-DPA1, HLA-DPB1, HLA-DQA1, HLA-DQB1, HLA-DQB2, HLA-DRB1, HMGB1, HNMT, HPGDS, HRH1, HSPA4, HSPD1, IDO1, IFNA1, IFNA13, IFNG, IFNGR1, IFNGR2, IFNL1, IFNL3, IL10, IL12B, IL13, IL13RA1,
IL13RA2, IL16, IL17A, IL17D, IL17F, IL17RA, IL18, IL18R1, IL1A, IL1B, IL1RN, IL21, IL22, IL23A, IL25, IL27, IL2RA, IL3, IL31, IL32, IL33, IL33R, IL37, IL38, IL3RA,
IL4, IL4R, IL5, IL5RA, IL6, IL9, IL9R, INPP4A, IRF1, IRF4, IRF7, ISG20, ITGB4, JAG1, KAT5, KLF10, KLF4, KNG1, LAG3, LANCL1, LAT, LEP, LGALS1, LGALS3, LIPG,
LPAR2, LTA, LTB4R2, LTC4S, MAPK1, MAPK14, MARCHF1, MCC, METTL24, MEX3B, MMP9, MPO, MS4A2, MTOR, MUC5AC, MUL1, MYB, MYDGF, NAT2, NFKB1, NFKBIA, NLRP3, NOD1, NOD2, NOS3,
NOTCH1, NPR1, NPSR1, NR3C1, NT5E, NTS, NTSR1, NUFIP2, OPN3, ORM1, ORMDL3, OXA1L, P2RX4, PAPPA, PARP9, PCDH1, PDCD1, PDCD1LG2, PDCD5, PDE4A, PDE4B, PDIA3, PHC1, PHF11, PIK3CA,
PIK3CB, PIK3CD, PIK3CG, PIM2, PLA2G1B, PLA2G4A, PLA2G4C, PLA2R1, PLB1, PLK1, POLDIP2, POSTN, PPARG, PRKN, PRRC2A, PSMD7, PTAFR, PTEN, PTGDR, PTGDR2, PTGDS, PTPN11, PTPN22, PTPRE, PXN,
RABEPK, RAD50, RBM45, RHEB, RHOA, RIOX2, RIPK2, RNASE2, RNF19A, RORA, RPL17, RPL17-C18orf32, RPSA, S100A12, S1PR2, SAA1, SAA2, SCGB1A1, SCGB3A2, SDF4, SEC14L3, SEMA3E, SEMA4A, SERPINA3, SERPINB3,
SERPINE1, SFRP4, SFTPD, SIGLEC8, SIRT1, SIT1, SLC17A5, SLC25A25, SLC27A5, SLC2A1, SLC5A8, SLCO6A1, SMAD3, SMC3, SMPD1, SNCA, SOD3, SPATA2, SPINK5, SPP1, STAT3, STAT6, TAP1, TBX21, TBXA2R,
TES, TFF2, TFIP11, TGFB1, TGFB2, TGFBR3, THBS1, TIMELESS, TIMP1, TLR2, TLR4, TLR7, TLR9, TNF, TNFRSF9, TP63, TRPV1, TRPV4, TSLP, VDR, VEGFA, VSIR, WDR20, WDR36, WDR83OS,
XCL1, XCR1, YWHAZ, ZFPM1, ZNF266
